Organism: Homo sapiens
Source: ChEA3 tissue library, innate immunity
Content: genes co-expressed with the factor in samples of this tissue

Co-expressed genes (300):
UBL4B, CCL8, TMEM171, CFAP161, RP11-88I21.1, NSUN7, RP11-1134I14.6, RP11-444J21.2, KIR2DL4, LLPAC-136A2.1, RET, RPS27P16, OR4A48P, B3GNTL1P2, WI2-88277B6.1, CLCA3P, ELOVL3, BTC, ADGRE1, RSAD2, THAP10, GJA4, GBP3, GBP7, SAA2-SAA4,
FRG2LP, KCTD14, IFIT1, FFAR2, H2AC18, YRDCP3, SAA4, HPSE, MXD1, CCL7, APOBEC3A, RP11-200A13.1, KL, AC234582.1, BLZF1, AADACL4, MTCYBP24, CTD-2089O24.2, ZNRF2, PRKD2, MTATP6P14, MTND2P18, OPN5, OR52Z1, GS1-590J6.2,
CRYGN, NOTCH2P1, MTND5P24, HDGFL1, USP17L6P, RP11-74D3.2, WFDC6, MTND4P22, RP13-526J3.1, C4orf51, OR51A2, OR51A4, DEFB110, RP11-24P24.1, RP11-89A16.1, NPAP1P6, AC097499.2, AC005794.1, MTND1P27, MTCO1P45, RP11-104D21.2, MTCYBP29, AC007274.2, CDK2AP2P2, TRIM64FP,
RP11-656A10.1, RP11-15J23.1, OR6C64P, FAUP2, PRELID1P2, RNF138P2, KRTAP11-1, AC016991.1, KRT127P, MTCO2P8, MTND4P1, GSTA11P, MTCYBP1, RP11-154D9.1, AC092601.1, RP11-424E7.6, OR2M2, PEX12P1, SMR3A, AC018880.1, AC144838.2, RPL5P21, OR51H2P, RP11-33E15.1, MTND5P3,
AC009310.1, RP11-155N3.4, RPL31P60, OR51C4P, MTCO2P25, AC073072.6, OR4N5, OR2G6, CYP2A13, BRWD1P2, RP11-288D15.1, SPATA31D2P, OR8B1P, RP11-113C12.4, PPP1R10P1, OR7E85P, OR1D2, RP11-690C23.3, AC004911.2, RCC2P5, RP11-393N4.1, TAS2R16, OR10A4, CEACAMP9, RP11-136I13.2,
RP11-464I4.1, OR2T27, MTCO1P8, POM121L2, KRTAP10-3, OR10J7P, OR5AZ1P, ZNF734P, MTND4P27, LCE6A, OR8B4, RP13-278H16.2, RP11-305F5.2, MTCYBP15, KRTAP10-2, E2F4P1, RP11-434C1.5, LRRC52, OR13D2P, OR7E163P, DEFB121, AC010967.1, CH17-248H7.3, PRSS45P, AP000435.3,
OR51J1, HSPE1P14, WIZP1, TRAV9-1, CYP2A6, PRR30, RP5-905H7.7, RP11-281H11.2, OR10D5P, RP11-736K12.1, RP11-336N8.2, RP11-5P18.11, OR2G1P, RP11-338I24.1, CABS1, OR9G2P, RP11-696F10.1, OR2AP1, KRT18P14, MTCO3P10, MTND4P29, RP5-926E3.1, DGAT2L6, RP11-983C2.1, MTCYBP5,
WASF1P1, RP11-326I11.1, RP11-296C13.1, ENPP7P3, RP11-1003J3.1, MTCO3P38, MRPL2P1, AC018717.2, MTCYBP16, GARIN6, MTND4P33, OR52H1, NKX6-3, MTCO2P6, NXPE4, RP11-380D15.2, RP11-140I16.2, PCNPP2, OR52E5, RP4-666O22.3, CYP4F24P, PHB1P17, MTND6P2, ACTG1P13, CTD-2613O8.1,
MTCO2P7, OR52J3, RP11-12D5.4, FAM197Y4, RP11-2G17.1, OR6C5P, DEFB128, OR2M4, OR51P1P, KLK8, MTCO1P48, MTND5P27, VN1R68P, FAM8A5P, RP11-629O19.1, USP9YP12, RP11-454K7.2, OR10W1, CUX2P1, RP11-157F24.1, RP11-382F24.1, MUC13, ALG3P1, RP11-12N13.2, IGKV3OR22-2,
LELP1, AC073464.6, IGHVIII-13-1, AC009947.2, RP1-43O17.1, DEFB106B, CYP4A26P, UGT1A5, KB-1433G4.1, AMTN, RP11-956A19.1, OR5BH1P, AC004866.3, RP11-341A22.1, LSM1P2, AC010154.2, CSN2, AC011515.2, OR7E5P, RP11-375A20.1, RP11-812E19.13, NEURL3, AC011998.4, SLC6A5, CTC-312O10.2,
OR6N1, SPATA31D5P, RP11-960H2.2, RP11-226P1.1, KRT9, MYCLP1, RP1-92C4.1, OR11H3P, HHATL, OR3A4P, RP11-282M16.1, KLK5, MTND4P8, TSPY10, TMCO5A, GABRP, HNRNPDLP2, ZBP1, RPS15AP34, RCBTB2P1, TENT5D, OR51F4P, CACNA1S, RPL18AP2, TOR1B,
RP11-153M7.1, ACSM4, USH1C, OR7E31P, RP11-790I12.3, MTCO3P9, HNRNPA1P31, MTCO1P47, MTND4LP10, CCER1, OR9L1P, CST2P1, CBLC, OR2L8, RP11-25L5.2, RP11-457I16.4, DEFB1, CIR1P1, LL22NC03-102D1.16, RP11-463J7.1, CDY12P, CDY13P, CSTP2, MTND3P3, NENFP3

Transcription factor: HELT (helt bHLH transcription factor)
